Organism: Candidozyma auris
Source: Gene Ontology annotations
Aspect: molecular function
Evidence codes: IEA electronic annotation

Genes annotated directly: enables, IEA (4):
B9J08_000495, B9J08_003946, B9J08_004363, B9J08_004586

GO term: cysteine-type deubiquitinase activity
An thiol-dependent isopeptidase activity that cleaves ubiquitin from a target protein to which it is conjugated.
Identifier: GO:0004843
Synonyms: thiol-dependent deubiquitinase; thiol-dependent ubiquitin-specific protease activity; thiol-dependent ubiquitinyl hydrolase activity
Parent terms: is a cysteine-type peptidase activity; is a deubiquitinase activity
